Organism: Xenopus laevis
Source: Gene Ontology annotations
Aspect: biological process
Evidence codes: IEA electronic annotation

Genes annotated directly: acts upstream of or within, IEA (18):
p2rx7.L, gsg1.L, gapvd1.S, crhr1.2.S, crhr1.2.L, eipr1.S, nedd4.S, vps35.L, gapvd1.L, vps35.S, nedd4.L, abl1.S, eipr1.L, kcnq1.L, nedd4l.L, itgb3.L, nedd4l.S, kcnq1.S

Further genes annotated to more specific terms (133):
ankrd13a.L cbll1.S pld3.L ankrd13a.S saraf.S zic1.S azin2.S abca12.S kcnj1.L syt7.L p2ry2.S tesc.L plaa.S lamtor1.S rapgef4.L cnst.S tmem53.S adcy8.L mtmr4.L abca5.L htr1a.S fxyd1.S syt4.S appl1.L fxyd1.L
snx12.L gip.L tmem38b.S tfap2b.L rufy1.L gip.S foxo1.L pln.L rhbdf2.S fxyd7.S scg5.L zpr1.L nkain1.L scamp5.2.S kcng3.L nsun2.S rtn2.L rhbdf1.S bin1.L ncbp2.L ston1.S nkain4.S golph3l.L stxbp1.L dnajc13.S
ophn1.L nkain4.L fkbp1b.S appl2.L pid1.L golph3l.S stxbp1.S fxyd6.S rab3d.L wls.L syt11.S orai1.S aplnr.L scamp5.2.L slc35f6.L hip1.S appl1.S atp13a2.L wnk3.S pln.S adcy8.S dnajc13.L syt4.L edem2.L htr1a.L
cnst.L aplnr.S map2k1.L drd2.S pid1.S tpr.S snx3.L oaz1.S kcnab2.L fmr1.S fmr1.L atpsckmt.S saraf.L nos1.L myo18a.L slc35f6.S p2ry2.L drd2.L mdfic.S rhbdf2.L ier3ip1.L pgap1.L kcnj1.S tmem53.L kcnk16.L
fxyd2.S fgf13.L kcns1.L hip1r.L fgf8.L wls.S dctn1.L kcng3.S tmem38b.L ankrd13b.S lyset.L gdnf.L pik3r1.S dhx9.L ankrd13b.L hip1.L cpsf6.S map2k1.S snca.S gck.L snx3.S pofut3.L fxyd6.L edem1.L pcm1.L
rab3d.S bin1.S snca.L alkbh5.L tmem38a.L fkbp1a.L snx12.S hip1r.S

GO term: regulation of transport
Any process that modulates the frequency, rate or extent of the directed movement of substances (such as macromolecules, small molecules, ions) into, out of or within a cell, or between cells, by means of some agent such as a transporter or pore.
Identifier: GO:0051049
Parent terms: is a regulation of localization
Regulates: regulates transport
Child terms with annotated genes: regulation of endocytosis (18); regulation of nucleobase-containing compound transport (6); regulation of lipid transport (4); regulation of intracellular transport (21); regulation of transmembrane transport (23); regulation of monoatomic ion transport (37); regulation of secretion (42); positive regulation of transport (52); negative regulation of transport (23); regulation of protein transport (35); regulation of neurotransmitter transport (3); regulation of amine transport (2); regulation of vesicle-mediated transport (24); regulation of peptide transport (9); regulation of mitochondrial outer membrane permeabilization involved in apoptotic signaling pathway (2); regulation of synaptic vesicle recycling (1)
